Organism: Homo sapiens
Source: miEAA, miRTarBase mature

microRNAs (37):
- hsa-miR-6715b-5p
- hsa-miR-1277-5p
- hsa-miR-6849-3p
- hsa-miR-7977
- hsa-miR-573
- hsa-miR-208a-5p
- hsa-miR-5011-5p
- hsa-miR-297
- hsa-miR-4514
- hsa-miR-4269
- hsa-miR-4652-3p
- hsa-miR-4742-5p
- hsa-miR-4692
- hsa-miR-2115-5p
- hsa-miR-596
- hsa-miR-193b-3p
- hsa-miR-516a-3p
- hsa-miR-6867-5p
- hsa-miR-516b-3p
- hsa-miR-7162-5p
- hsa-miR-4743-3p
- hsa-miR-1264
- hsa-miR-190a-3p
- hsa-miR-92a-3p
- hsa-miR-511-3p
- hsa-miR-3184-3p
- hsa-miR-3157-5p
- hsa-miR-223-5p
- hsa-miR-7705
- hsa-miR-3616-5p
- hsa-miR-4691-3p
- hsa-miR-4635
- hsa-miR-208b-5p
- hsa-miR-574-5p
- hsa-miR-670-3p
- hsa-miR-567
- hsa-miR-3121-5p

microRNA set: BRCC3
